Organism: Gallus gallus
Source: Gene Ontology annotations
Aspect: cellular component
Evidence codes: IBA biological aspect of ancestor; IEA electronic annotation

Genes annotated directly (3):
- B2M (beta-2-microglobulin): part of, IEA
- LOC101751669 (hemojuvelin-like): part of, IBA; IEA
- TFRC: part of, IEA

GO term: HFE-transferrin receptor complex
A protein complex containing at least HFE and a transferrin receptor (either TFR1/TFRC or TFR2), proposed to play a role in the sensing of transferrin-bound Fe (Fe2-Tf) on the plasma membrane to regulate hepcidin transcription.
Identifier: GO:1990712
Parent terms: is a plasma membrane signaling receptor complex
